Organism: Rattus norvegicus
Source: miEAA, GO Annotations indirect mature

microRNAs (1):
rno-miR-151-5p

microRNA set: positive regulation of sodium ion export across plasma membrane (GO:1903278)
